Organism: Caenorhabditis elegans
Source: WormBase phenotype annotations

Genes whose perturbation gives this phenotype (6):
- mod-1 (Serotonin-gated chloride channel mod-1): (allele) WBPaper00028900
- ser-4 (G-protein coupled receptors family 1 profile domain-containing protein): (RNAi) WBPaper00028762
- tax-6 (Serine/threonine-protein phosphatase 2B catalytic subunit): (allele) WBPaper00031862
- unc-10 (Rab-3-interacting molecule unc-10): (allele) WBPaper00002487
- unc-36 (Voltage-dependent calcium channel unc-36): (allele) WBPaper00002487
- unc-8 (Degenerin unc-8): (allele) WBPaper00002487

Phenotype: egg laying serotonin hypersensitive
Animals lay eggs at a greater rate in response to exogenous serotonin compared to control animals.
Identifier: WBPhenotype:0001622
Parent terms: is a serotonin hypersensitive; is a egg laying serotonin variant
